# ribosomal large subunit assembly (GO:0000027)

Organism: Caenorhabditis elegans
Source: WormEnrichr library Coexpression Predicted GO Biological Process 2018
Set type: genes predicted for the term from their co-expression with genes already linked to it

Genes (200):
rpl-14, K05C4.5, eif-3.B, C16A3.6, W09C5.1, ife-1, eelo-2, mlc-2, cyn-3, ddp-1, Y45F10D.7, C18B2.5, coq-8, tars-1, endu-2, mrps-15, rpl-10L, ears-1, abce-1, cri-3, nobh-1, rpl-8, dis-3, Y61A9LA.10, ndus-8,
ndua-7, cox-15, hpo-29, nol-6, haf-9, mppa-1, nsun-1, rpl-7A, nud-1, acl-7, rplp-1, nduv-2, gtf-2H4, rrp-1, F09E5.3, nuo-1, abcf-3, gfm-1, nsun-2, manf-1, mrpl-2, rpl-6, golg-5, F55F8.3, nubp-1,
rack-1, rps-16, mrpl-16, mans-2, nsun-5, Y53C12B.1, mrps-6, rps-21, cpz-2, rpl-34, fkb-6, kat-1, ddl-3, eef-1A.1, erfa-1, pyp-1, asg-2, gldi-1, iars-2, rps-4, nduf-9, pro-2, rpl-9, dkc-1, rbd-1,
strt-10, mpk-2, fars-3, K10C3.5, C43E11.9, spl-1, lon-1, mrpl-41, byn-1, rps-27A, lars-2, mppb-1, hmgs-1, mtss-1, mrpl-58, atad-3, tag-151, mrpl-47, spg-7, rps-15, eef-2, rpc-25, wah-1, nol-14, gas-1,
iars-1, rps-23, fars-1, rps-3, R06C1.4, mrps-18B, mrpl-11, act-5, ciao-1, rpsa-1, rpl-3, lars-1, tufm-1, ubq-2, C25G4.2, mrps-2, ndab-1, rps-10, nduf-6, rpl-26, cars-1, rps-9, rps-7, rpl-11.1, rpl-29,
rpl-23A.1, mrps-9, rab-19, rpl-23A.2, rpl-22, ech-5, mrps-11, lpd-6, haf-4, rpl-5, rpl-15, dars-1, rps-8, rpl-7, skr-3, mac-1, vars-1, map-2, pars-1, rplp-0, mars-1, rps-14, mrps-7, rpl-24, cdkr-3,
rpl-17, cyc-2.1, drr-2, rps-19, nog-1, timm-23, arx-5, rpl-10a, rps-27, C14B9.10, umps-1, romo-1, rpl-13A, aat-6, tufm-2, hip-1, prdx-6, R12E2.13, wars-1, mrps-12, rpl-36, timm-17B.1, mrpl-55, cps-6, rpl-35,
lpd-7, rps-20, F46B6.6, mrpl-39, phb-1, cyc-1, C37C3.2, nol-53, rrsr-1, znf-593, dhod-1, nol-16, rpl-38, rps-5, daf-31, F56B3.11, R07E3.1, rsl-24D1, rpl-11.2, mtrf-1L, nars-1, puf-12, rpl-31, bop-1, Y53G8AR.8
